Organism: Bos taurus
Source: Gene Ontology annotations
Aspect: molecular function
Evidence codes: IEA electronic annotation

Genes annotated directly (1):
- PTGR1: enables, IEA

GO term: 2-alkenal reductase [NAD(P)H] activity
Catalysis of the reaction: n-alkanal + NAD(P)+ = alk-2-enal + NAD(P)H + H+.
Identifier: GO:0032440
Synonyms: 2-alkenal reductase [NAD(P)+] activity
Parent terms: is a oxidoreductase activity, acting on the CH-CH group of donors, NAD or NADP as acceptor
Child terms with annotated genes: 2-alkenal reductase (NADPH) activity (1)
